microRNA set: cardiac muscle tissue development
Species: Mus musculus
Database: miEAA, miRPathDB GO Biological process mature

microRNAs (6):
mmu-miR-135a-5p, mmu-miR-135b-5p, mmu-miR-142a-5p, mmu-miR-23b-3p, mmu-miR-532-5p, mmu-miR-582-5p
